Organism: Mus musculus
Source: miEAA, GO Annotations indirect mature

microRNAs (38):
- mmu-miR-3473c
- mmu-miR-466q
- mmu-miR-7b-5p
- mmu-miR-202-3p
- mmu-miR-20a-5p
- mmu-miR-24-3p
- mmu-miR-541-5p
- mmu-miR-495-3p
- mmu-miR-9-5p
- mmu-miR-17-5p
- mmu-miR-26a-5p
- mmu-miR-106b-5p
- mmu-miR-21a-5p
- mmu-miR-466f-3p
- mmu-miR-202-5p
- mmu-miR-467f
- mmu-miR-124-3p
- mmu-miR-1192
- mmu-miR-199a-3p
- mmu-miR-145a-5p
- mmu-miR-712-5p
- mmu-miR-1897-5p
- mmu-miR-378b
- mmu-miR-343
- mmu-miR-687
- mmu-miR-362-5p
- mmu-miR-129-5p
- mmu-miR-669c-3p
- mmu-miR-208a-3p
- mmu-miR-501-5p
- mmu-miR-223-3p
- mmu-miR-219a-5p
- mmu-miR-27a-3p
- mmu-miR-499-5p
- mmu-miR-146a-5p
- mmu-miR-30c-5p
- mmu-miR-124-5p
- mmu-miR-30a-5p

microRNA set: positive regulation of cartilage development (GO:0061036)
